# ABprpaaappa

Organism: Caenorhabditis elegans
Source: WormBase anatomy annotations

embryonic cell

Genes expressed here (4):
- egl-18 (Putative transcription factor egl-18): WBPaper00004833
- elt-6 (Transcription factor elt-6): WBPaper00004833
- hcp-3 (Histone H3-like centromeric protein hcp-3): uncertain, WBPaper00005281
- ten-1 (EGF-like domain-containing protein;Teneurin-1;Tox-GHH domain-containing protein): WBPaper00025239

Genes expressed here: enriched, WBPaper00061340 (298):
aat-3, agr-1, AH9.3, amx-1, arcp-1, arl-13, arl-3, asp-4, ast-1, atgp-1, bam-2, bbs-1, bbs-2, bbs-4, bbs-5, bbs-8, bbs-9, C02B10.3, C03A7.2, C04A11.2, C05C12.1, C10A4.3, C13F10.6, C17C3.5, C23F12.4,
C24H12.2, C27A2.8, C33A12.3, C33A12.4, C37H5.13, C43D7.8, C43H6.6, C44B11.6, C46F11.6, C48D1.1, C54E10.6, cank-26, cav-1, ccb-2, ccep-135, ccep-290, cdh-12, cdh-3, cdk-1, cec-1, cec-8, ceh-48, cest-19, cfap-20, che-10,
che-11, che-13, che-2, clc-6, cle-1, cnt-2, crb-1, cya-1, cyb-1, D1081.6, daf-10, daf-19, daf-42, dgk-1, dhhc-11, dnj-25, dop-2, dro-1, drp-1, dyf-1, dyf-11, dyf-13, dyf-17, dyf-2, dyf-3,
dyf-5, dyf-7, dyla-1, dylt-2, dzpr-1, E01G4.5, E01G6.2, egl-1, egl-43, egl-46, F01E11.3, F08C6.5, F08G2.4, F10A3.17, F11G11.4, F18G5.6, F19B10.13, F22E5.20, F26F12.3, F35D2.3, F36F2.8, F38B7.3, F41D9.2, F47B10.9, F48E3.6,
F48E3.9, F53G12.4, F57A8.1, F57H12.5, F58A6.2, F58D2.2, F58D2.4, F58D2.5, F59B10.2, famh-161, fbxa-81, fbxb-100, fbxb-42, fbxb-43, fbxb-44, fbxb-45, fbxb-69, fbxb-70, fbxb-77, fkh-8, flwr-1, fmi-1, frm-2, fsn-1, gcy-33,
gnrr-6, grd-1, grl-25, gsp-4, gtl-1, ham-1, hbl-1, her-1, hil-2, hil-3, hil-7, his-24, hlh-27, hlh-3, hmg-1.1, hmg-1.2, hmg-11, htz-1, hum-2, iars-2, icp-1, ife-1, ift-139, ift-20, ift-74,
ift-81, ifta-1, ifta-2, ins-11, ins-3, ins-37, jbts-14, K01F9.2, K04F10.2, K07C11.10, K07F5.17, K08E7.6, K11G9.5, knl-2, kola-3, lat-1, lgc-20, lgl-1, lin-17, lipl-7, lmn-1, M01D1.12, M01H9.5, M199.2, madf-5,
magu-2, mapk-15, math-34, mau-8, mbk-2, mec-12, mec-6, mel-11, mkk-4, mks-1, mks-3, mks-6, mksr-2, nape-2, nhr-183, nlg-1, nphp-1, nphp-4, npr-29, nssp-20, nssp-88, nud-1, ocr-4, oma-1, osm-1,
osm-12, osm-5, osm-6, osta-1, pac-1, pcrg-1, plr-1, pqn-65, ptrn-1, R01H2.8, R05G6.5, R07E5.17, R11G1.2, rab-10, rab-28, ral-1, rege-1, rol-6, rpi-2, rsa-1, rsa-2, rsp-2, skr-19, sma-4, smrn-1,
sox-3, str-109, str-81, swsn-9, syd-9, sym-3, sysm-1, T01B10.5, T02C1.2, T02G5.3, T04D3.5, T05B11.7, T05B4.13, T08G11.3, T09B4.5, T19D12.6, T23C6.4, T24B8.3, T28B8.1, talp-3, tbb-4, tbca-1, tbcb-1, tcl-2, tctn-1,
tmem-107, tmem-17, tmem-189, tmem-218, tmem-231, tpxl-1, trh-1, ttc-37, ttm-5, tyr-1, ubc-17, ugt-50, unc-129, unc-75, unc-83, unc-84, vab-3, wdr-60, wrk-1, wrm-1, xbx-1, xbx-4, Y102A11A.9, Y17D7B.10, Y17D7C.6,
Y17G9B.11, Y17G9B.8, Y22D7AL.4, Y27F2A.8, Y44E3A.1, Y45G5AM.7, Y47D7A.15, Y49A10A.2, Y50E8A.5, Y54E2A.10, Y54F10BM.9, Y62E10A.6, Y75B8A.18, ZC21.10, zchc-1A, zif-1, ZK177.11, ZK287.1, ZK643.6, ZK682.7, ZK792.4, ZK930.6, ZK973.11

Identifier: WBbt:0006695
Parent terms: is a embryonic cell
